AZATADINE
Homo sapiens, Probes & Drugs

Targets (11):
- HRH1 (histamine receptor H1): antagonist; biochemical pActivity 8.18; cellular pActivity 7.18; drug target
- HTR2B (5-hydroxytryptamine receptor 2B): cellular pActivity 5.8
- DRD2 (dopamine receptor D2): biochemical pActivity 5.14
- HTR2C (5-hydroxytryptamine receptor 2C): biochemical pActivity 5.51
- CHRM2 (cholinergic receptor muscarinic 2): biochemical pActivity 7.19; cellular pActivity 7.1
- ADRA1A (adrenoceptor alpha 1A): biochemical pActivity 5.06
- HTR2A (5-hydroxytryptamine receptor 2A): biochemical pActivity 6.84; cellular pActivity 6.47
- HTR1A (5-hydroxytryptamine receptor 1A): biochemical pActivity 5.25
- OPRK1 (opioid receptor kappa 1): biochemical pActivity 5.03
- KCNH2 (potassium voltage-gated channel subfamily H member 2): biochemical pActivity 4.61
- CHRM1 (cholinergic receptor muscarinic 1): biochemical pActivity 6.96
